# WP205 IL 7 signaling pathway

Organism: Homo sapiens
Source: miEAA, miRWalk Pathways mature

microRNAs (107):
hsa-miR-93-5p, hsa-miR-128-3p, hsa-miR-21-5p, hsa-miR-133a-3p, hsa-miR-423-3p, hsa-miR-483-5p, hsa-miR-149-3p, hsa-miR-1229-3p, hsa-mir-491, hsa-let-7e-5p, hsa-miR-26a-5p, hsa-miR-497-5p, hsa-miR-484, hsa-miR-23b-3p, hsa-miR-20b-5p, hsa-miR-24-3p, hsa-miR-365a-3p, hsa-miR-221-3p, hsa-miR-302d-3p, hsa-miR-491-5p, hsa-miR-330-5p, hsa-miR-148a-3p, hsa-miR-335-5p, hsa-miR-449a, hsa-miR-1-3p,
hsa-miR-615-3p, hsa-miR-429, hsa-miR-34a-5p, hsa-miR-92a-3p, hsa-miR-302a-3p, hsa-miR-302b-3p, hsa-miR-320b, hsa-miR-126-3p, hsa-miR-195-5p, hsa-miR-19b-1-5p, hsa-miR-338-3p, hsa-let-7b, hsa-miR-185-5p, hsa-let-7g-5p, hsa-let-7b-5p, hsa-miR-145-5p, hsa-miR-29b-3p, hsa-miR-320a-3p, hsa-miR-98-5p, hsa-miR-218-5p, hsa-miR-1260b, hsa-miR-296-5p, hsa-miR-378a-3p, hsa-miR-34c-5p, hsa-let-7c,
hsa-miR-199a-3p, hsa-miR-26b-5p, hsa-miR-744-5p, hsa-miR-192-5p, hsa-miR-337-3p, hsa-miR-196a-5p, hsa-let-7a-5p, hsa-miR-20a-5p, hsa-miR-28-5p, hsa-miR-146a-5p, hsa-miR-125b-5p, hsa-miR-34b-5p, hsa-miR-101-3p, hsa-miR-766-3p, hsa-miR-17-5p, hsa-miR-190a-5p, hsa-miR-193b-3p, hsa-miR-16-5p, hsa-miR-302c-3p, hsa-miR-374b-5p, hsa-miR-29a-3p, hsa-miR-29c-3p, hsa-miR-15a-5p, hsa-miR-449c-5p, hsa-miR-30c-5p,
hsa-miR-93-3p, hsa-miR-222-3p, hsa-miR-135a-5p, hsa-miR-424-5p, hsa-miR-34b-3p, hsa-miR-122-5p, hsa-miR-30a-5p, hsa-miR-376a-3p, hsa-let-7c-5p, hsa-miR-296-3p, hsa-miR-124-3p, hsa-miR-15b-5p, hsa-miR-19a-3p, hsa-miR-7-5p, hsa-miR-183-5p, hsa-miR-423-5p, hsa-miR-877-3p, hsa-miR-9-5p, hsa-let-7f-5p, hsa-miR-155-5p, hsa-miR-520b-3p, hsa-miR-215-5p, hsa-miR-16-1-3p, hsa-miR-143-3p, hsa-miR-769-5p,
hsa-miR-181a-5p, hsa-miR-106b-5p, hsa-miR-503-5p, hsa-miR-92b-3p, hsa-miR-451a, hsa-miR-425-5p, hsa-miR-324-3p
